Organism: Homo sapiens
Source: Harmonizome dataset GO Cellular Component Annotations 2015
Set type: cellular component

Genes (9):
- AURKA (aurora kinase A)
- AURKC (aurora kinase C)
- CENPC (centromere protein C)
- KMT5C (lysine methyltransferase 5C)
- KMT5B (lysine methyltransferase 5B)
- AURKB (aurora kinase B)
- CENPA (centromere protein A)
- SS18L1 (SS18L1 subunit of BAF chromatin remodeling complex)
- SGO1 (shugoshin 1)

Gene set: condensed nuclear chromosome, centromeric region
The region of a condensed chromosome in the nucleus that includes the centromere and associated proteins, including the kinetochore. In monocentric chromosomes, this region corresponds to a single area of the chromosome, whereas in holocentric chromosomes, it is evenly distributed along the chromosome. (Gene Ontology, GO_0000780)
Link: http://amigo.geneontology.org/amigo/term/GO:0000780
